H3K36me3_Peripheral Blood Mononuclear Primary Cells
Homo sapiens, Harmonizome dataset Roadmap Epigenomics Histone Modification Site Profiles

Set type: histone modification site profile
Association: gene-histone modification site profile associations by modification of histone near gene in cell or tissue
Measurement: histone DNA-binding by ChIP-seq

Genes (92):
MGAT5 MCTP2 SNORD81 ZNF383 SNORA36B MIR3936 LOC100507577 MIR4747 MIR545 TAS2R5 RPL19P12 STPG4 CROCCP2 ZNF713 LOC100128176 THRSP TBX19 PRRC2B HUS1B TAS2R60 RPA4 MIR3916 NPEPL1 SNORA72 COL10A1
AMT MIR671 ZNF609 SNORA79 MIR939 FDPSP2 MIR1343 C5orf58 SNORD4B SLC13A3 MIR4511 SNORA10 MIR4689 CLDN20 SNORD97 BRD7P3 SIRPD MIR374A ZMAT2 SNORD88B DCDC2B MIR4484 SCARNA12 MIR664A SNORD83B
PHLPP2 GJB7 MIR23A SNORD7 SNORA63 MIR4499 DPRXP4 MIR22 MIR744 FLJ44635 SNORA37 MIR3918 SNORD34 SUMO4 PIK3C2B SNORA4 SNORD138 LCOR MIR4728 MIR221 MIR4420 PXDNL MIR643 FKBP1AP1 MIR3922
SNORA70G ANP32A-IT1 LAT SCARNA3 TULP4 GPR141 SNORA36A SCARNA7 LOC100505716 SNORD35A MIR146A LOC100506548 ITGB2 MIR2116 SNORA55 TP53TG5 SNORD66
